Organism: Candida albicans SC5314
Source: Gene Ontology annotations
Aspect: biological process
Evidence codes: IBA biological aspect of ancestor; IDA direct assay

Genes annotated directly (2):
- HAP41 (Hap41p): involved in, IBA
- CHT4 (putative chitinase): acts upstream of or within, IDA PMID:37536579 | involved in, IBA

GO term: chitin catabolic process
The chemical reactions and pathways resulting in the breakdown of chitin, a linear polysaccharide consisting of beta-(1->4)-linked N-acetyl-D-glucosamine residues.
Identifier: GO:0006032
Synonyms: beta-1,4-linked N-acetylglucosamine catabolic process; beta-1,4-linked N-acetylglucosamine catabolism; chitin breakdown; chitin catabolism; chitin degradation
Parent terms: is a aminoglycan catabolic process; is a chitin metabolic process; is a glucosamine-containing compound catabolic process
